Disease: HOYERAAL-HREIDARSSON SYNDROME
Species: Homo sapiens
Database: DisGeNET, curated associations
UMLS: C1846142
Class: Disease or Syndrome

Associated genes (10):
- TERT (telomerase reverse transcriptase): score 0.62; CTD, GENOMICS_ENGLAND, ORPHANET; 2 papers
- RTEL1 (regulator of telomere elongation helicase 1): score 0.59; GENOMICS_ENGLAND, ORPHANET; 2 papers
- DKC1 (dyskerin pseudouridine synthase 1): score 0.55; GENOMICS_ENGLAND, ORPHANET; 1 papers
- ACD (ACD shelterin complex subunit and telomerase recruitment factor): score 0.51; GENOMICS_ENGLAND, ORPHANET; 1 papers
- TINF2 (TERF1 interacting nuclear factor 2): score 0.50; GENOMICS_ENGLAND, ORPHANET; 3 papers
- PARN (poly(A)-specific ribonuclease): score 0.32; ORPHANET; 1 papers
- TERC (telomerase RNA component): score 0.31; GENOMICS_ENGLAND; 1 papers
- DCLRE1B (DNA cross-link repair 1B): score 0.31; GENOMICS_ENGLAND; 1 papers
- NOP10 (NOP10 ribonucleoprotein): score 0.30; GENOMICS_ENGLAND; 1 papers
- NHP2 (NHP2 ribonucleoprotein): score 0.30; GENOMICS_ENGLAND; 1 papers
